Compound: daraxonrasib
Species: Homo sapiens
Database: Probes & Drugs

Targets (5):
- HRAS (HRas proto-oncogene, GTPase): inhibitor
- KCNH2 (potassium voltage-gated channel subfamily H member 2): biochemical pActivity 5.05
- KRAS (KRas proto-oncogene, GTPase): inhibitor; biochemical pActivity 6.81
- NRAS (NRAS proto-oncogene, GTPase): inhibitor
- PPIA (peptidylprolyl isomerase A): biochemical pActivity 7.26
